ZBP1 (Homo sapiens): relations recorded in MSigDB transcription factor motif sets

ZBP1 has its expression controlled by IRF1; IRF8; STAT1; STAT2.